# Human adenovirus 66 maturation protein IVA2 (gene: IVa2)

Organism: Homo sapiens
Source: Enrichr library Virus-Host PPI P-HIPSTer 2020
Set type: human proteins that interact, or are predicted to interact, with a virus or viral protein
Resource: http://phipster.org/

Genes (64):
ABCA2 ABCA7 TK1 ABCB11 APP ABCC9 STAT1 SUMO1 ABCD2 ABCG2 ABCA3 ABCG8 CBL ABCC12 OPA1 ABCA1 RAD23B ABCC3 UBB RAD50 ISG15 ABCB4 ABCG5 SUMO2 ABCB10
CSNK2A1 TERF2 UBD GRB2 ABCA5 ABCA10 ABCC8 CTNNB1 ABCG4 ESR1 ABCA6 CFTR ABCC1 TAP1 DHX15 ATM UBC ABCC6 ABCC11 ABCA8 ABCC5 FN1 HSPA4 ABCE1 BAG3
YWHAQ ABCA12 TARS1 ABCC10 SRC EZR MSN ABCA9 STAT3 BRCA1 VCP ELAVL1 HSPA5 TAP2
